UBXN10-AS1
Homo sapiens, Enrichr library lncHUB lncRNA Co-Expression

Set type: genes whose expression correlates most with the named gene across public RNA-seq samples
Resource: https://amp.pharm.mssm.edu/lnchub/

Genes (100):
- ABHD14A (abhydrolase domain containing 14A)
- DNAJC4 (DnaJ heat shock protein family (Hsp40) member C4)
- STUB1 (STIP1 homology and U-box containing protein 1)
- LAMTOR2 (late endosomal/lysosomal adaptor, MAPK and MTOR activator 2)
- MORN1 (MORN repeat containing 1)
- ZNF580 (zinc finger protein 580)
- NME3 (NME/NM23 nucleoside diphosphate kinase 3)
- TZMP1 (transition zone microprotein 1)
- SPA17 (sperm autoantigenic protein 17)
- BCL7C (BAF chromatin remodeling complex subunit BCL7C)
- PLA2G2C (phospholipase A2 group IIC)
- SMDT1 (single-pass membrane protein with aspartate rich tail 1)
- MPG (N-methylpurine DNA glycosylase)
- PIERCE2 (piercer of microtubule wall 2)
- LAMTOR4 (late endosomal/lysosomal adaptor, MAPK and MTOR activator 4)
- MORN2 (MORN repeat containing 2)
- MZT2B (mitotic spindle organizing protein 2B)
- MYL6B (myosin light chain 6B)
- MRPL55 (mitochondrial ribosomal protein L55)
- SERGEF (secretion regulating guanine nucleotide exchange factor)
- CCDC159 (coiled-coil domain containing 159)
- GABARAP (GABA type A receptor-associated protein)
- MSX1 (msh homeobox 1)
- DPM3 (dolichyl-phosphate mannosyltransferase subunit 3, regulatory)
- NDUFS5 (NADH:ubiquinone oxidoreductase subunit S5)
- B9D1 (B9 domain containing 1)
- SELENOM (selenoprotein M)
- UQCC5 (ubiquinol-cytochrome c reductase complex assembly factor 5)
- C10orf143 (chromosome 10 open reading frame 143)
- TSTD1 (thiosulfate sulfurtransferase like domain containing 1)
- ARL6IP4 (ARF like GTPase 6 interacting protein 4)
- DALRD3 (DALR anticodon binding domain containing 3)
- TFPT (TCF3 fusion partner)
- CHMP2A (charged multivesicular body protein 2A)
- BLOC1S1 (biogenesis of lysosomal organelles complex 1 subunit 1)
- INAFM1 (InaF motif containing 1)
- KIF9 (kinesin family member 9)
- CBY1 (chibby 1, beta catenin antagonist)
- COPS9 (COP9 signalosome subunit 9)
- RANGRF (RAN guanine nucleotide release factor)
- WBP1 (WW domain binding protein 1)
- RFXANK (regulatory factor X associated ankyrin containing protein)
- KLHDC9 (kelch domain containing 9)
- DPCD (deleted in primary ciliary dyskinesia homolog (mouse))
- CUTA (cutA divalent cation tolerance homolog)
- ZNHIT2 (zinc finger HIT-type containing 2)
- ZNF444 (zinc finger protein 444)
- MRPL54 (mitochondrial ribosomal protein L54)
- NDUFA13 (NADH:ubiquinone oxidoreductase subunit A13)
- C12orf57 (chromosome 12 open reading frame 57)
- ZNF688 (zinc finger protein 688)
- FANK1 (fibronectin type III and ankyrin repeat domains 1)
- NDUFA11 (NADH:ubiquinone oxidoreductase subunit A11)
- UBXN10 (UBX domain protein 10)
- NAA38 (N-alpha-acetyltransferase 38, NatC auxiliary subunit)
- INO80B-WBP1 (INO80B-WBP1 readthrough (NMD candidate))
- LRTOMT (leucine rich transmembrane and O-methyltransferase domain containing)
- CCDC24 (coiled-coil domain containing 24)
- ATP5IF1 (ATP synthase inhibitory factor subunit 1)
- PIERCE1 (piercer of microtubule wall 1)
- PHYHD1 (phytanoyl-CoA dioxygenase domain containing 1)
- NDUFA2 (NADH:ubiquinone oxidoreductase subunit A2)
- ZRSR2 (zinc finger CCCH-type, RNA binding motif and serine/arginine rich 2)
- JMJD8 (jumonji domain containing 8)
- RPL34 (ribosomal protein L34)
- RNASEK-C17orf49 (RNASEK-C17orf49 readthrough)
- NUDT17 (nudix hydrolase 17)
- SPACA9 (sperm acrosome associated 9)
- KRTCAP2 (keratinocyte associated protein 2)
- PARK7 (Parkinsonism associated deglycase)
- IFT43 (intraflagellar transport 43)
- PFDN5 (prefoldin subunit 5)
- TMEM9 (transmembrane protein 9)
- NDUFA3 (NADH:ubiquinone oxidoreductase subunit A3)
- WDR83OS (WD repeat domain 83 opposite strand)
- NSMCE1 (NSE1 component of SMC5/6 complex)
- OSCP1 (organic solute carrier partner 1)
- ELOB (elongin B)
- TMA7 (translation machinery associated 7 homolog)
- TMEM222 (transmembrane protein 222)
- STX18 (syntaxin 18)
- RPS9 (ribosomal protein S9)
- VMAC (vimentin type intermediate filament associated coiled-coil protein)
- TMEM219 (transmembrane protein 219)
- EDF1 (endothelial differentiation related factor 1)
- FBXW4 (F-box and WD repeat domain containing 4)
- SNX22 (sorting nexin 22)
- SLC25A35 (solute carrier family 25 member 35)
- PAXX (PAXX non-homologous end joining factor)
- SMIM1 (small integral membrane protein 1 (Vel blood group))
- ZNF32 (zinc finger protein 32)
- PHPT1 (phosphohistidine phosphatase 1)
- PPP1R7 (protein phosphatase 1 regulatory subunit 7)
- IFT22 (intraflagellar transport 22)
- PET100 (PET100 cytochrome c oxidase chaperone)
- NENF (neudesin neurotrophic factor)
- SERF2 (small EDRK-rich factor 2)
- ERICH2 (glutamate rich 2)
- BAD (BCL2 associated agonist of cell death)
- PNKP (polynucleotide kinase 3'-phosphatase)
